3-hydroxybutyrate dehydrogenase activity
Homo sapiens, Gene Ontology annotations

Catalysis of the reaction: (R)-3-hydroxybutanoate + NAD+ = acetoacetate + H+ + NADH.

Identifier: GO:0003858
Parent terms: is a oxidoreductase activity, acting on the CH-OH group of donors, NAD or NADP as acceptor
Aspect: molecular function
Evidence codes: IBA biological aspect of ancestor; IDA direct assay; IEA electronic annotation

Genes annotated directly (2):
- BDH2 (3-hydroxybutyrate dehydrogenase 2): enables, IDA PMID:16380372; IEA; IBA
- BDH1 (3-hydroxybutyrate dehydrogenase 1): enables, IDA PMID:8679568; IEA; IBA
